# Colon carcinoma

Organism: Mus musculus
Source: miEAA, MNDR precursor

microRNAs (3):
mmu-mir-143, mmu-mir-155, mmu-mir-27a
